PMC3136489__F10
Homo sapiens, Harmonizome dataset PFOCR Pathway Figure Associations 2023

Pathways Activated during Human Asthma Exacerbation as Revealed by Gene Expression Patterns in Blood (Pathway Figure Optical Character Recognition, )

Study: PMC3136489
Link: https://pfocr.wikipathways.org/figures/PMC3136489__F10.html
Set type: pathway

Genes (14):
GRB2, ATF2, LYN, BAD, PLCG2, BLNK, MTOR, UNK, ETS1, BCL6, BTK, PTEN, CSK, EGR1
